ANKH (Homo sapiens): relations recorded in curated interaction databases

ANKH interacts with APOE (BioGRID) [PMID 21163940]; DSG4 (BioGRID) [PMID 33961781]; DUSP14 (BioGRID) [PMID 33961781]; ENPP4 (BioGRID) [PMID 33961781]; FAM234B (BioGRID) [PMID 33961781]; GAPDHS (BioGRID) [PMID 33961781]; HNRNPL (BioGRID) [PMID 28611215]; LAMTOR1 (BioGRID) [PMID 34079125]; RPSA (BioGRID) [PMID 21988832]; SELENBP1 (BioGRID) [PMID 33961781]; TRDN (BioGRID) [PMID 33961781]; TRIM25 (BioGRID) [PMID 29117863].